Organism: Homo sapiens
Source: miEAA, miRWalk GO mature

microRNAs (20):
- hsa-miR-93-5p
- hsa-miR-19b-1-5p
- hsa-miR-96-5p
- hsa-miR-103a-3p
- hsa-miR-125b-5p
- hsa-miR-1303
- hsa-miR-16-5p
- hsa-miR-10a-5p
- hsa-miR-1260b
- hsa-miR-548b-3p
- hsa-miR-1-3p
- hsa-miR-186-5p
- hsa-miR-335-5p
- hsa-miR-7-5p
- hsa-miR-27a-3p
- hsa-miR-375-3p
- hsa-miR-423-3p
- hsa-miR-196a-5p
- hsa-miR-101-3p
- hsa-miR-149-5p

microRNA set: GO0060527 prostate epithelial cord arborization involved in prostate glandular acinus morphogenesis
